microRNA set: NONMMUG007227
Species: Mus musculus
Database: miEAA, NPInter mature

microRNAs (6):
- mmu-miR-147-3p
- mmu-miR-18a-5p
- mmu-miR-18b-5p
- mmu-miR-210-3p
- mmu-miR-384-3p
- mmu-miR-493-3p
